Gene set: GOLGA5
Species: Homo sapiens
Database: Enrichr library BioPlex 2017
Set type: proteins that physically interact with the named protein or belong to its complex
Resource: http://bioplex.hms.harvard.edu/

Genes (28):
ADAM21, AOC2, ASGR2, ATP2B2, B4GALT3, C3AR1, CCDC107, CD27, CD79B, CEACAM21, CHST14, EXOC1, GPR161, HTR2C, IPPK, LPAR1, ODAD3, P2RY12, POMK, SLC6A15, SLC6A5, SPINT2, SPPL2B, STS, SYNC,
TACR1, YIPF3, ZFYVE27
